Organism: Mus musculus
Source: MSigDB 2026.2.Mm, GO biological process

Members (25):
- 4930451I11Rik
- Adam1a (a disintegrin and metallopeptidase domain 1a)
- Catsper1 (cation channel, sperm associated 1)
- Cd9 (CD9 antigen)
- Dcst1 (DC-STAMP domain containing 1)
- Dcst2 (DC-STAMP domain containing 2)
- Eqtn (equatorin, sperm acrosome associated)
- Frey1 (Frey regulator of sperm-oocyte fusion 1)
- Glipr1l1 (GLI pathogenesis-related 1 like 1)
- Hyal5 (hyaluronoglucosaminidase 5)
- Izumo1 (izumo sperm-egg fusion 1)
- Izumo1r (IZUMO1 receptor, JUNO)
- Llcfc1
- Lyzl4 (lysozyme-like 4)
- Lyzl6 (lysozyme-like 6)
- Spaca3 (sperm acrosome associated 3)
- Spaca5 (sperm acrosome associated 5)
- Spaca6 (sperm acrosome associated 6)
- Spam1 (sperm adhesion molecule 1)
- Spata46 (spermatogenesis associated 46)
- Spesp1 (sperm equatorial segment protein 1)
- Sppl2c (signal peptide peptidase 2C)
- Tmem95 (transmembrane protein 95)
- Tpst2 (protein-tyrosine sulfotransferase 2)
- Wdr54 (WD repeat domain 54)

Gene list: GOBP_FUSION_OF_SPERM_TO_EGG_PLASMA_MEMBRANE_INVOLVED_IN_SINGLE_FERTILIZATION
fusion of sperm to egg plasma membrane involved in single fertilization
Exact source: GO:0007342
